# mitochondrial complex I deficiency

Organism: Saccharomyces cerevisiae S288C
Source: Alliance of Genome Resources disease annotations
Evidence codes: IMP mutant phenotype; ISS sequence or structural similarity

A mitochondrial metabolism disease characterized by a wide range of manifestations including marked and often fatal lactic acidosis, cardiomyopathy, leukoencephalopathy, pure myopathy and hepatopathy with tubulopathy. Among the numerous clinical phenotypes observed are Leigh syndrome, Leber hereditary optic neuropathy and MELAS syndrome. It can have material basis in mutations in multiple different genes, both nuclear-encoded and mitochondrial-encoded.

Associated genes (5):
- TRZ1 (tRNase Z): implicated, IMP PMID:23849775; ISS based on ELAC2 (Hsa) PMID:23849775
- MIA40 (Mia40p): implicated, ISS based on CHCHD4 (Hsa) PMID:27308594
- SLM5 (asparagine--tRNA ligase SLM5): implicated, ISS based on NARS2 (Hsa) PMID:39230874
- TRM5 (tRNA (guanine) methyltransferase): implicated, IMP PMID:26189817; ISS based on TRMT5 (Hsa) PMID:26189817
- DIC1 (Dic1p): implicated, IMP PMID:29211846; ISS based on SLC25A10 (Hsa) PMID:29211846

Further genes annotated to more specific terms (2):
FMT1 TDA3

Identifier: DOID:0060536
Synonyms: deficiency of mitochondrial NADH dehydrogenase component of complex I; isolated mitochondrial respiratory chain complex I deficiency; isolated NADH-coenzyme Q reductase deficiency; isolated NADH-CoQ reductase deficiency; isolated NADH-ubiquinone reductase deficiency; mitochondrial oxidative phosphorylation disorder
Parent terms: is a mitochondrial metabolism disease
Child terms with annotated genes: nuclear type mitochondrial complex I deficiency (2)
